# NOC2L

Organism: Homo sapiens
Source: miEAA, NPInter mature

microRNAs (2):
- hsa-miR-149-3p
- hsa-miR-615-3p
